Disease: Hypergammaglobulinemia
Species: Xenopus laevis
Database: Alliance of Genome Resources disease annotations
Description: An excess of GAMMA-GLOBULINS in the serum due to chronic infections or PARAPROTEINEMIAS.
Identifier: DOID:9005358
Synonyms: Hypergammaglobulinemia; Hypergammaglobulinemias; Hyperimmunoglobulinemia; Hyperimmunoglobulinemias
Parent terms: is a blood protein disease; is a Signs and Symptoms; is a Immunoproliferative Disorders
Child terms with annotated genes: mevalonic aciduria (7); immunodeficiency with hyper-IgM type 2 (2); immunodeficiency with hyper IgM type 5 (1); monoclonal gammopathy of uncertain significance (4)
Evidence codes: IEA electronic annotation

Associated genes (4):
- aicda.S (activation-induced cytidine deaminase S homeolog): implicated via orthology, IEA based on AICDA (Hsa)
- cd40.S (CD40 molecule, TNF receptor superfamily member 5 S homeolog): implicated via orthology, IEA based on CD40 (Hsa)
- aicda.L (activation-induced cytidine deaminase L homeolog): implicated via orthology, IEA based on AICDA (Hsa)
- cd40.L (CD40 molecule, TNF receptor superfamily member 5 L homeolog): implicated via orthology, IEA based on CD40 (Hsa)

Further genes annotated to more specific terms (12):
- crp.2.L (C-reactive protein, pentraxin-related, gene 2 L homeolog)
- crp.2.S (C-reactive protein, pentraxin-related, gene 2 S homeolog)
- crp.4.L (C-reactive protein, pentraxin-related, gene 4 L homeolog)
- crp.L (C-reactive protein, pentraxin-related L homeolog)
- ctla4.L (cytotoxic T-lymphocyte associated protein 4 L homeolog)
- ctla4.S (cytotoxic T-lymphocyte associated protein 4 S homeolog)
- mvk.L (mevalonate kinase L homeolog)
- nefh.L (neurofilament heavy chain L homeolog)
- nefh.S (neurofilament heavy chain S homeolog)
- tnf.L (tumor necrosis factor L homeolog)
- tnf.S (tumor necrosis factor S homeolog)
- ung.L (uracil DNA glycosylase L homeolog)
